Organism: Homo sapiens
Source: Gene Ontology annotations
Aspect: biological process
Evidence codes: IBA biological aspect of ancestor; IDA direct assay; IEA electronic annotation; IEP expression pattern; IGI genetic interaction; IMP mutant phenotype; ISS sequence or structural similarity; NAS non-traceable author statement; TAS traceable author statement

Genes annotated directly (81):
- ACAA2 (acetyl-CoA acyltransferase 2): involved in, IDA PMID:18371312
- ADAM8 (ADAM metallopeptidase domain 8): involved in, IDA PMID:18566576
- ADO (2-aminoethanethiol dioxygenase): involved in, IDA PMID:31273118
- AK4 (adenylate kinase 4): acts upstream of, IMP PMID:19130895; IMP PMID:23474458; IMP PMID:26980435 | involved in, IMP PMID:30696468
- ANGPT4 (angiopoietin 4): involved in, IEP PMID:12958144
- AQP1 (aquaporin 1 (Colton blood group)): involved in, IDA PMID:18275976
- AQP3 (aquaporin 3 (Gill blood group)): acts upstream of or within, IDA PMID:24462679
- ARNT (aryl hydrocarbon receptor nuclear translocator): involved in, NAS PMID:30429208
- BAD (BCL2 associated agonist of cell death): involved in, IEP PMID:20810912
- BBC3 (BCL2 binding component 3): involved in, IEP PMID:20810912
- BNIP3 (BCL2 interacting protein 3): acts upstream of or within, IGI with BNIP3L PMID:19273585 | involved in, IMP PMID:20436456; IEA
- BNIP3L (BCL2 interacting protein 3 like): acts upstream of or within, IGI with BNIP3 PMID:19273585
- CITED2 (Cbp/p300 interacting transactivator with ED-rich tail 2): involved in, IDA PMID:22735262
- COXFA4L2 (cytochrome c oxidase hypoxia associated subunit FA4L2): involved in, IDA PMID:22100406
- CPEB1 (cytoplasmic polyadenylation element binding protein 1): involved in, IDA PMID:18752464
- CPEB2 (cytoplasmic polyadenylation element binding protein 2): involved in, IDA PMID:18752464
- EGLN1 (egl-9 family hypoxia inducible factor 1): involved in, IBA
- EGLN2 (egl-9 family hypoxia inducible factor 2): involved in, IBA
- EGLN3 (egl-9 family hypoxia inducible factor 3): involved in, IBA
- EPAS1 (endothelial PAS domain protein 1): involved in, IDA PMID:11573933; NAS PMID:30429208; IBA; IEA
- FABP1 (fatty acid binding protein 1): involved in, IDA PMID:16175609
- FAM162A (family with sequence similarity 162 member A): involved in, IDA PMID:15082785; IBA; IEA
- FMN2 (formin 2): involved in, IMP PMID:23375502
- GATA6 (GATA binding protein 6): involved in, IDA PMID:21127043
- HIF1A (hypoxia inducible factor 1 subunit alpha): involved in, IDA PMID:11573933; IDA PMID:19528298; IMP PMID:19652095; IEP PMID:19782034; 8 more
- HILPDA (hypoxia inducible lipid droplet associated): involved in, IEP PMID:10690527
- HIPK2 (homeodomain interacting protein kinase 2): involved in, TAS PMID:18974774
- HP1BP3 (heterochromatin protein 1 binding protein 3): involved in, IDA PMID:25100860
- HYOU1 (hypoxia up-regulated 1): involved in, IDA PMID:10837345; IEP PMID:9020069
- LMNA (lamin A/C): involved in, IEP PMID:20810912
- MALAT1 (metastasis associated lung adenocarcinoma transcript 1): involved in, IMP PMID:29605300
- MDM2 (MDM2 proto-oncogene): involved in, IEP PMID:20810912
- MDM4 (MDM4 regulator of p53): involved in, IEP PMID:20810912
- MIR106B (microRNA 106b): involved in, ISS (occurs in cardiac muscle cell)
- MIR140 (microRNA 140): involved in, IDA (occurs in smooth muscle cell of the pulmonary artery) PMID:27021683
- MIR146A (microRNA 146a): involved in, IMP (occurs in neural cell) PMID:18801740
- MIR17 (microRNA 17): involved in, IMP (occurs in smooth muscle cell of the pulmonary artery) PMID:27640178
- MIR20A (microRNA 20a): involved in, IDA (occurs in mesenchymal stem cell of adipose tissue) PMID:31368162
- MIR214 (microRNA 214): involved in, IDA (occurs in smooth muscle cell of the pulmonary artery) PMID:27144530
- MIR34A (microRNA 34a): involved in, IDA (occurs in smooth muscle cell of the pulmonary artery) PMID:27302634
- MIR448 (microRNA 448): involved in, IDA (occurs in ventricular cardiac muscle cell) PMID:33108349
- MLST8 (MTOR associated protein MLST8): involved in, NAS PMID:17041623
- MT3 (metallothionein 3): involved in, IEP (occurs in subcutaneous preadipocyte) PMID:18206644
- MTOR (mechanistic target of rapamycin kinase): involved in, NAS PMID:17041623; ISS; IEA
- MYC (MYC proto-oncogene, bHLH transcription factor): involved in, IDA (occurs in cardiac myoblast; happens during ERK1 and ERK2 cascade) PMID:15459207
- NDRG1 (N-myc downstream regulated 1): involved in, IEP PMID:20810912
- NFE2L2 (NFE2 like bZIP transcription factor 2): involved in, IMP PMID:24844779; IEA
- NGB (neuroglobin): involved in, IMP PMID:18302932
- NKX3-1 (NK3 homeobox 1): involved in, IDA PMID:21056661
- NOP53 (NOP53 ribosome biogenesis factor): involved in, IMP PMID:22522597
- NOTCH1 (notch receptor 1): involved in, ISS; IEA
- NPEPPS (aminopeptidase puromycin sensitive): involved in, IDA PMID:21056661
- OPRD1 (opioid receptor delta 1): involved in, IDA PMID:24613828
- P4HB (prolyl 4-hydroxylase subunit beta): involved in, IMP PMID:12095988
- PGK1 (phosphoglycerate kinase 1): involved in, IDA PMID:11130727
- PIN1 (peptidylprolyl cis/trans isomerase, NIMA-interacting 1): involved in, IMP PMID:26942675
- PINK1 (PTEN induced kinase 1): involved in, IMP PMID:24553947; IEA
- PMAIP1 (phorbol-12-myristate-13-acetate-induced protein 1): involved in, IEP PMID:14699081; IEP PMID:20810912
- PPARG (peroxisome proliferator activated receptor gamma): involved in, ISS (occurs in right ventricle myocardium) PMID:29695452
- PTGIS (prostaglandin I2 synthase): involved in, IDA PMID:21296955
- PTGS2 (prostaglandin-endoperoxide synthase 2): involved in, IEP PMID:21296955
- RGCC (regulator of cell cycle): involved in, IMP PMID:19652095
- RORA (RAR related orphan receptor A): involved in, IMP PMID:18658046
- RPTOR (regulatory associated protein of MTOR complex 1): involved in, NAS PMID:17041623
- SFRP1 (secreted frizzled related protein 1): involved in, IEP PMID:11932307
- SIRT1 (sirtuin 1): involved in, IMP PMID:20620956; IEA
- SIRT2 (sirtuin 2): involved in, IDA PMID:24681946; IEA
- SLC8A3 (solute carrier family 8 member A3): involved in, ISS; IEA
- STUB1 (STIP1 homology and U-box containing protein 1): involved in, ISS (part of response to ischemia; occurs in cerebral cortex neuron); IEA
- SUV39H1 (SUV39H1 histone lysine methyltransferase): acts upstream of or within, IDA PMID:21402781 | involved in, IEA
- SUV39H2 (SUV39H2 histone lysine methyltransferase): acts upstream of or within, IDA PMID:21402781 | involved in, IEA
- TBL2 (transducin beta like 2): involved in, IMP PMID:25393282
- TERT (telomerase reverse transcriptase): involved in, IMP (occurs in vascular associated smooth muscle cell) PMID:11313459; IEA
- TGFB1 (transforming growth factor beta 1): involved in, IMP (occurs in mesenchymal stem cell of adipose tissue; occurs in dermal microvascular endothelial cell) PMID:31368162
- TIGAR (TP53 induced glycolysis regulatory phosphatase): involved in, IDA PMID:23185017
- TP53 (tumor protein p53): involved in, IEP (occurs in syncytiotrophoblast cell) PMID:20810912; IEA
- TWIST1 (twist family bHLH transcription factor 1): involved in, IMP PMID:18297062; IEA
- UBQLN1 (ubiquilin 1): involved in, IMP PMID:12095988
- VEGFA (vascular endothelial growth factor A): acts upstream of or within, IDA PMID:10575000 | involved in, IMP PMID:19652095
- VHL (von Hippel-Lindau tumor suppressor): involved in, TAS
- ZFP36L1 (ZFP36 like 1 zinc finger CCCH-type): involved in, IMP PMID:21832157

Genes annotated directly: involved in, IEA (43):
JUND, ANKRD1, SLC29A1, INHBA, DDR2, CFLAR, PRKAA1, SLC9A1, TREM2, S100B, CYBB, ATF4, CCND1, SLC2A4, PTPN1, E2F1, CLCA1, FOS, KCNK3, STC1, CASR, HSP90AA1, MAP3K7, SIRT4, KCNK2,
UCN3, CBL, CA3, LCN2, DNMT3A, MSTN, ENDOG, ERO1A, CCNA2, CCNB1, NONO, STC2, IRAK1, CBS, EDN1, MPL, AIFM1, FGFR2

Genes annotated directly: involved in, ISS (5):
- SCN2A (sodium voltage-gated channel alpha subunit 2)
- MGARP (mitochondria localized glutamic acid rich protein)
- KCND2 (potassium voltage-gated channel subfamily D member 2)
- BMP7 (bone morphogenetic protein 7)
- RTN4 (reticulon 4)

Shown not to apply (1):
- HIF3A (hypoxia inducible factor 3 subunit alpha): involved in, IDA PMID:11573933

Complexes and other annotated entities (6):
- hsa-miR-124-3p: involved in, IDA (occurs in smooth muscle cell of the pulmonary artery) PMID:23853098
- hsa-miR-155-5p: involved in, ISS
- Hypoxia-inducible transcription factor complex, HIF1: involved in, NAS PMID:30429208
- Hypoxia-inducible transcription factor complex, HIF2: involved in, NAS PMID:30429208
- mTORC1 complex: involved in, NAS PMID:17041623
- Telomerase catalytic core complex: involved in, IMP PMID:11313459

Further genes annotated to more specific terms (4):
ATF2 MIR210 PDK1 PDK3

GO term: cellular response to hypoxia
Any process that results in a change in state or activity of a cell (in terms of movement, secretion, enzyme production, gene expression, etc.) as a result of a stimulus indicating lowered oxygen tension. Hypoxia, defined as a decline in O2 levels below normoxic levels of 20.8 - 20.95%, results in metabolic adaptation at both the cellular and organismal level.
Identifier: GO:0071456
Synonyms: cellular response to hypoxic stress; cellular response to lowered oxygen tension
Parent terms: is a response to hypoxia; is a cellular response to stress; is a cellular response to decreased oxygen levels
Child terms with annotated genes: hypoxia-inducible factor-1alpha signaling pathway (4); intrinsic apoptotic signaling pathway in response to hypoxia (2)
